# negative regulation of calcium-independent cell-cell adhesion

Organism: Macaca mulatta
Source: Gene Ontology annotations
Aspect: biological process
Evidence codes: IEA electronic annotation

Any process that stops, prevents, or reduces the frequency, rate or extent of calcium-independent cell-cell adhesion.

Genes annotated directly (1):
- BMP2 (bone morphogenetic protein 2): involved in, IEA

Identifier: GO:0051042
Synonyms: down regulation of calcium-independent cell-cell adhesion; down-regulation of calcium-independent cell-cell adhesion; downregulation of calcium-independent cell-cell adhesion
Parent terms: is a negative regulation of cell-cell adhesion; is a regulation of calcium-independent cell-cell adhesion
Regulates: negatively regulates calcium-independent cell-cell adhesion
